Limosilactobacillus reuteri subsp. suis: curated Gene Ontology annotations
Source: UniProt-GOA
Evidence codes: IDA direct assay

UDP-glycosyltransferase activity (molecular function, GO:0008194)
- gtf3 (N-acetylglucosaminyltransferase): enables, IDA PMID:30371779
